Organism: Drosophila melanogaster
Source: FlyBase phenotype annotations (phenotypic class, or the anatomical structure affected)

Genes whose perturbation gives this phenotype (34):
- abd-A (abdominal A): abd-A<unspecified> PMID:9651493
- abs (abstrakt): abs<14B> (heat sensitive) PMID:10607561
- aPKC (atypical protein kinase C): aPKC<as4> (drug conditional) PMID:30635282
- arm (armadillo): arm<3> PMID:15479740
- asp (abnormal spindle): asp<E3> PMID:2283359; asp<L1> PMID:2283359; asp<L18> PMID:2283359
- baz (bazooka): baz<4> (germ-line clone) PMID:10591216
- bcd (bicoid): bcd<+t8> PMID:9118810
- Cdk1 (Cyclin-dependent kinase 1): Cdk1<E51Q> PMID:11234018; Cdk1<as2> PMID:38869055
- Dark (Death-associated APAF1-related killer): Dark<CD4> PMID:11880355
- dlg1 (discs large 1): dlg1<14> PMID:12545176
- E(spl)m8-HLH (Enhancer of split m8, helix-loop-helix): E(spl)m8-HLH<rv1> (increased number) PMID:12183372
- ed (echinoid): ed<2B8> (ectopic) PMID:14623819
- Egfr (Epidermal growth factor receptor): Egfr<f1> PMID:9716528
- fz (frizzled): fz<30> PMID:9875856; fz<23> PMID:9875856
- Galphai (G protein alpha subunit i): Gαi<P8> (germline clone) PMID:16228012; Gαi<57> PMID:16228011
- Gbeta13F (G protein beta subunit 13F): Gβ13F<f261> (germline clone) PMID:16228012; Gβ13F<Δ1-96A> (germ-line clone) PMID:11672526; Gβ13F<unspecified> PMID:16228011; 1 more
- gcm (glial cells missing): gcm<34> PMID:10588877; gcm<N7-4> PMID:10588877
- Ggamma1 (G protein gamma subunit 1): Gγ1<N159>
- hb (hunchback): hb<4> PMID:9436984
- insc (inscuteable): insc<22> PMID:15530398; insc<22> PMID:11285234; insc<22> PMID:12545176; 1 more
- mira (miranda): mira<AB78> PMID:9888987
- mud (mushroom body defect): mud<f33> PMID:22178499
- N (Notch): N<55e11> (embryonic stage 11, increased number) PMID:31825841
- pins (partner of inscuteable): pins<P62> PMID:10693757; pins<P62> PMID:22178499; pins<P89> PMID:10693757
- Psn (Presenilin): Psn<C2> PMID:10206646; Psn<C2> (increased number) PMID:11134525; Psn<C1> PMID:10206646
- rho (rhomboid): rho<6> PMID:9716528
- ric8a (ric8a): ric8a<P587> (germline clone) PMID:16228012; ric8a<1> (maternal effect) PMID:16228011
- sav (salvador): sav<3> (maternal effect) PMID:26592338
- sim (single-minded): sim<2> PMID:11071757
- SoxN (SoxNeuro): SoxN<U6-35> PMID:12183374
- stg (string): stg<2> PMID:11234018
- Tre1 (Trapped in endoderm 1): Tre1<Δ10> PMID:22178499; Tre1<Δ25> PMID:22178499; Tre1<Δ28> PMID:22178499
- vnd (ventral nervous system defective): vnd<6> (ventral) PMID:9832511
- wts (warts): wts<x1> (maternal effect) PMID:26592338

Phenotype: embryonic neuroblast
Any neuroblast of the embryo.
Identifier: FBbt:00001332
Parent terms: is a developing embryonic structure; is a neuroblast; part of presumptive embryonic/larval nervous system
Child terms with annotated genes: anterior protocerebral neuroblast (1); central protocerebral neuroblast (1); posterior protocerebral neuroblast (1); MP1 precursor (1); embryonic ventral midline neuroblast (1)
